Organism: Homo sapiens
Source: DisGeNET, all sources
Class: Finding

Score 0.1 to 0.3 (25):
NKX3-2, COL2A1, COL11A1, COL11A2, CYP27B1, SLC26A2, MTOR, G6PC1, SLC37A4, GBA1, HNRNPK, INPPL1, LIPA, KMT2A, PTH1R, SMPD1, VDR, TRIP11, GNE, SMARCAL1, IFT52, IFT122, GNPTAB, CYP2R1, BMPER

Disease: Protuberant abdomen
UMLS: C1854928
